GO term: ethanolamine transmembrane transporter activity
Species: Sus scrofa
Database: Gene Ontology annotations
Description: Enables the transfer of ethanolamine from one side of a membrane to the other. Ethanolamine (2-aminoethanol, monoethanolamine) is an amino alcohol that occurs widely in living organisms as a constituent of certain types of phospholipids, such as phosphatidylethanolamine.
Identifier: GO:0034228
Synonyms: 2-aminoethanol transmembrane transporter activity; ethanolamine permease activity; monoethanolamine transmembrane transporter activity
Parent terms: is a amine transmembrane transporter activity; is a alcohol transmembrane transporter activity
Aspect: molecular function
Evidence codes: IEA electronic annotation; ISS sequence or structural similarity

Genes annotated directly (3):
- SLC44A2 (solute carrier family 44 member 2): enables, IEA; ISS
- FLVCR2 (FLVCR heme transporter 2): enables, IEA
- FLVCR1 (FLVCR choline and heme transporter 1): enables, IEA
